Organism: Homo sapiens
Source: Enrichr library Jensen TISSUES
Set type: genes or proteins expressed in a tissue or cell type
Resource: http://tissues.jensenlab.org/

Genes (28):
- ZW10 (zw10 kinetochore protein)
- TPTE2 (transmembrane phosphoinositide 3-phosphatase and tensin homolog 2)
- M1AP (meiosis 1 associated protein)
- SLC39A5 (solute carrier family 39 member 5)
- TNP2 (transition protein 2)
- TPTE (transmembrane phosphatase with tensin homology)
- XPO7 (exportin 7)
- PTMA (prothymosin alpha)
- PPP1R7 (protein phosphatase 1 regulatory subunit 7)
- GALNT10 (polypeptide N-acetylgalactosaminyltransferase 10)
- MAGEB18 (MAGE family member B18)
- H2BC1 (H2B clustered histone 1)
- SAMSN1 (SAM domain, SH3 domain and nuclear localization signals 1)
- DMRT1 (doublesex and mab-3 related transcription factor 1)
- GZMK (granzyme K)
- TNP1 (transition protein 1)
- SLC10A6 (solute carrier family 10 member 6)
- DMWD (DM1 locus, WD repeat containing)
- H2AC1 (H2A clustered histone 1)
- TEX14 (testis expressed 14, intercellular bridge forming factor)
- RBM44 (RNA binding motif protein 44)
- FBXO43 (F-box protein 43)
- KHDRBS1 (KH RNA binding domain containing, signal transduction associated 1)
- SHKBP1 (SH3KBP1 binding protein 1)
- PRSS42P (serine protease 42, pseudogene)
- APPBP2 (amyloid beta precursor protein binding protein 2)
- PLA2G2C (phospholipase A2 group IIC)
- BUB3 (BUB3 mitotic checkpoint protein)

Gene list: Secondary_spermatocyte
